TAL1_MEL cell line_mm9_2
Mus musculus (genes given as human orthologs), Harmonizome dataset ENCODE Transcription Factor Binding Site Profiles

Set type: transcription factor binding site profile
Association: gene-transcription factor binding site profile associations by binding of transcription factor near transcription start site of gene in cell line
Measurement: transcription factor DNA-binding by ChIP-seq

Genes (1433):
PCK2, TDRD9, HACD4, TREML2, DDX39A, OSBPL2, CCDC22, COMTD1, DELE1, CALHM2, FGF2, SLC38A5, APPL2, EGR3, OPRD1, SMAD3, RPP25, SMIM13, TMC6, SMG6, FCGR1A, MYC, H4C14, P2RX4, IRAG2,
GDPGP1, RNF123, SEC14L2, ORAI3, RAB19, METTL6, AFF1, PTPRS, SNORA16A, TLNRD1, ASB1, PPP1R13B, APOBEC3B, RPL36, MAP2K2, USP33, PPOX, GATA1, NAA38, ANKRD61, TEDC2, BORCS7, MGST2, RPL41, USP15,
TBL3, ACP1, SMG9, DMAP1, GSTP1, TUBB4B, LCT, RPS26, ADAMTS3, KLHL6, FHDC1, TRAF5, ATE1, YPEL4, EPOR, E2F8, MFSD2B, PRKCA, GNAT2, P2RX7, TCP10L3, UBQLN4, PTPN7, CDK5RAP3, DISP2,
TMEM86B, PTPN4, FAM89B, E2F1, ZFP69, REXO2, ACP5, FAM169A, TAOK3, ZC3H4, RMDN3, SLC25A28, UTRN, TPRG1L, NAGA, BAMBI, WDR74, WAPL, PNN, LENG1, CDC42EP4, PCDHGC5, CETN3, AGR2, GRK5,
CDC14B, ADISSP, ANP32E, TMEM202, UBA7, APOBR, STK25, INAFM1, H2BC9, ISCA1, RANBP2, NOS3, AQP3, GNPTAB, SNORD57, CLIC1, CSF2RB, GPR183, OAZ1, AASDH, TSPO2, CCDC157, ADD1, TIGIT, PARD6B,
AFF4, PIGV, MBNL1, IRGM, TAPBPL, HFE, CASP3, MVD, RGS18, SLC30A9, NIN, BEX4, EDEM3, MIA2, THOC2, FGF21, C9orf40, PPM1A, ATG4D, GPCPD1, H3C1, ARRDC3, ADAT3, SCRN3, GATC,
RAB4A, ARRB2, SMPD1, SFT2D2, SRSF5, PLCL2, VPS37B, VTI1B, ITGB7, CDC42EP1, ATP13A1, AIFM2, ITPKC, NAALADL1, H4C13, GLRX5, ABHD16A, TIGAR, FFAR1, SLC39A8, STX2, C3orf38, MAT2B, OCRL, EIF4G1,
PHF10, FBXW7, NRM, DAO, GGTA1P, ISOC2, RPLP1, CRIP2, AKT1, FAM117B, ZBTB37, VAT1, ATP2A3, ME2, TMEM179B, SMIM5, CTBP1, NDUFB9, CKS2, TACO1, PRDX2, MAN2B1, DCUN1D3, CANX, AASDHPPT,
OR6P1, PARP1, PLA2G10, NOB1, AK1, ARHGEF40, FAHD1, RNF26, TANGO2, SCRIB, ALG6, PEX11A, CHD9, PGS1, TARBP1, CCDC102A, PANK4, CEP70, KCNQ1, ST3GAL1, LYN, NDUFA13, FADS3, RABEP2, MUC13,
NCKAP1, TIRAP, HAUS4, LAMTOR2, NFAM1, SMIM3, C6orf47, ACTRT3, GLS, UGCG, ATG2A, CATSPER2, SELENBP1, PPP1R15A, DNAJC8, TIPIN, TBCA, TMEM144, PFN3, CSGALNACT2, UNC119, MICAL1, WIPI1, SMTNL1, CREBBP,
ZFP28, SEC24A, GSK3A, PELO, PPP6R2, SEPTIN8, APBB1IP, MS4A2, SSR2, ARHGAP4, GTF2H2, DIDO1, GP1BA, DENND10, LIMD2, TAF12, TNNI3, DNAJA3, CDC6, C1GALT1, NFE2L2, TRIAP1, IL4, RPP38, NUTF2,
RNF167, CCDC63, IL40, UBAP1L, MRPL15, RBM43, MRPL11, RPL26, TMEM135, IMPDH2, MAP1S, OSCAR, CLSTN3, TLR6, SH2B3, GSTA4, PSAT1, MAP1LC3B, NFXL1, ITGB3, POGZ, TMED1, C5orf22, PKHD1L1, CPOX,
EIF2AK1, F2R, SEC23IP, SLC4A1, C11orf91, XPO7, GFI1B, WDSUB1, FCF1, TESPA1, TTPAL, IFNGR2, JAK2, MOCS1, ATP6V0A1, SHB, GSE1, ZZZ3, UBLCP1, XRCC2, NEURL3, SIPA1, NISCH, OARD1, PSPH,
ISCA2, TRIM10, GOT1L1, ZNF219, PROKR1, DDIT3, ZBTB12, UROD, SYNE3, ZNF740, LAPTM4A, C12orf71, NR1D2, KISS1R, TREML1, LEPROT, MAPK14, RNASEL, CELA1, PARP16, STIM1, EFHD2, PKD2L2, CSF2, GTF3C4,
BLTP3A, PFKM, ACSL1, ZRSR2P1, PKD1L2, ABCB4, DNAJC16, WIPF1, CFAP57, CBL, MYLIP, MRPL52, PARL, MMD, RBM41, SREBF2, COQ6, DUSP6, LSMEM1, LRRC57, SH3TC2, IGFBP4, ADGRG5, STARD10, OASL,
SREK1IP1, RAC2, ATP6V0E1, HECTD3, TMEM234, WDR55, B3GNT8, ING5, EMC9, NFKBIE, GIN1, HADH, MED7, DYNLT2B, INTS6L, EXOC7, VPREB1, INF2, GALNT7, CD82, RIPOR1, HEMGN, SLC22A3, PNO1, OGFRL1,
SCRT1, CD200R1L, EFCAB8, ARHGAP21, PKLR, ASF1A, PYGO2, SERBP1, H2AC6, SENP5, TFRC, PHF13, TCIRG1, SMARCC1, ATP2C1, CFAP96, ADCK5, SLC17A4, SLC39A6, RAB5C, PLVAP, HIGD1A, ABHD15, DSTYK, FAM76A,
MTMR2, PPM1D, GNPDA1, RIPPLY1, NOMO1, CLUH, MYO1D, PKD1L3, SPTA1, KLHL22, PDIA2, LGALS3BP, PRG2, LYL1, RNASEH2A, PRR13, DDX56, C1orf162, OR6K2, MSMB, PODXL, H4C4, PPIP5K2, BTAF1, NUP54,
SF3A1, ERLN, GRAP2, EAF1, KCTD11, FAM161B, S1PR1, ERBIN, PDCD4, TNNC1, ADCY6, SLC12A4, SLC25A1, SDE2, CIB1, ZNF335, CLCA2, CAPZA2, LILRB3, CD19, ERMAP, TMOD3, SAMSN1, PIGN, PPIF,
CCR1, STX1A, YAE1, RFESD, PRDX6, HAUS2, HDLBP, ARHGEF1, ORC5, ZRANB3, HSPB9, USB1, RND2, CD200R1, TRIM59, KAZALD1, ABCC5, UBR1, KAT2B, RELCH, TCP11L1, DNAJC19, YWHAZ, MYBL2, ZBTB18,
DBP, C1orf21, BAZ1A, HYCC1, KLF1, SMG8, SNORA61, G3BP1, TMEM131L, CRISP1, F2, ISG15, SCYL2, ABCB6, DDX31, TMEM88, ZNF407, ECT2, GLTPD2, RNF145, STK10, BLOC1S2, AIRN, GSTM5, STX4,
MYCT1, NONO, DDX28, EIF3B, NQO2, AZIN1, RYBP, ABCC6, FTH1, RNF19A, FLOT1, PLEKHG3, PDK1, NPC2, RAB13, CAPN10, CRK, NAT8, ID1, SCD5, MTFR1, GUCD1, RNPS1, DDX47, SMIM1,
ASIC4, POLG, PFKP, FMC1, SLC46A3, SNORD99, STX11, CCRL2, NUP107, FADD, SLC48A1, TRAPPC9, MIS12, E4F1, DEPDC1B, SGCA, PMF1, DOK2, AHCYL2, HAGH, KLF10, CYREN, SLC18A2, CCNA2, MMAA,
UBXN11, SLC22A15, SNX21, NEURL1B, UTP6, EML3, CYP17A1, MPZL2, NIPSNAP2, HBG2, ARHGEF11, SBNO2, RAB21, CCNE1, POLB, FAM76B, TMEM14C, GINS4, RABGGTA, GDE1, PCP2, ARHGEF12, MAP3K20, NFATC2IP, DBN1,
SHQ1, CTSB, USP14, NAIF1, CHEK2, SCARB1, IRGQ, PNP, ACTR1B, B9D2, CCT6A, FEN1, FAM3A, S100Z, CXXC1, SNX32, SLC26A1, CEP350, ALG9, ABL1, PSMB8, STOM, KIFC1, VPS36, CRYBA4,
GPBP1, PATZ1, AGPAT5, RAPGEF6, DAAM1, SLC9A1, XPOT, FASTKD4, DEGS1, PINX1, ZC3H13, NUPR1, A3GALT2, IL20RA, PYCR2, PSMF1, DEF8, CBFA2T3, DEDD2, IL1RAP, NUP88, DDX23, SPATA31F1, TMEM120B, CCND2,
GDF9, TRIM58, IGLL1, AMFR, TTC39A, CST7, ITM2B, LRIG2, THAP6, HDAC7, MDM2, ALPK3, NRGN, RNPC3, SSX2IP, DOCK8, CIAO1, PPAN, BTBD19, UPF2, ATF1, BTG2, RASGEF1C, ZNF275, AHCYL1,
KAT6B, INSIG1, PLXDC1, SIVA1, ACKR1, LPCAT2, SLC34A3, SPRYD4, PLEKHA6, TNFAIP2, GAL3ST2, SIGLEC5, PDE4A, RAB30, FOXH1, PIGQ, G6PC3, CAPG, SLC35B1, SLC12A6, MTF1, BCAS3, ST7L, TMEM217, FBXO3,
PHETA2, MPLKIP, DLX1, VEGFB, TLCD4, IBA57, CENPV, KATNIP, ATP2B4, LRRFIP2, ATG4B, BAZ2A, DGUOK, DUSP3, CHN1, RBBP7, CCDC186, FXN, BCDIN3D, DAGLB, NUDT19, AGO1, AGFG2, DERL2, ALDH4A1,
CEP43, SART1, DYNLT4, MANBAL, EPB42, TMT1A, SKIL, EIF5B, SPRY4, TBC1D15, BRD9, PLSCR2, CXCR4, CS, PITHD1, TATDN1, PLAGL2, PAQR7, PNKP, DAPP1, SNHG10, TXNIP, GFAP, CAP2, TRIM44,
WBP2, RNASE6, SERINC1, ACSS1, TMC8, KIF23, ICAM4, LCMT2, STK11, PDE6B, P2RX3, CYB5D1, RNF181, SCN11A, GCLM, PLSCR3, SUSD1, MALAT1, LMO2, CENPA, MSH5, SNX9, CLCN3, FCGR2A, GP9,
TOM1, RIDA, NEAT1, BCL2, PSME1, MAPK1, CLEC4E, GNGT2, CAPZA1, ARHGEF25, WRN, PDIA3, CLEC10A, SMS, ZC3H10, SUPT4H1, PTPRE, ABI3, SPG21, RINT1, IFRD2, DNAAF10, SGF29, TUBB3, OSM,
TXNDC11, YBX3, PSMB9, ITGA4, SMAP1, GPATCH1, ARIH1, RAD51B, C3AR1, PPP3CB, RALB, PATL1, OXSR1, CRLF3, BMERB1, MPDU1, PPP1R37, PSKH1, PDLIM2, PTPRJ, GNL3L, BSG, DDX21, EIF6, SSRP1,
LGMN, SLC2A6, C1orf116, RCSD1, CLNS1A, ROGDI, GRK6, HDDC3, CALR, IFNGR1, H1-1, NT5DC1, IZUMO4, FERMT3, MGAT1, MAP3K6, ROM1, CCDC171, RASAL1, NAV1, SOCS7, SESN2, WDR5B, PARN, VCL,
HMG20B, LYRM1, MPP2, DCAF11, ZNF609, DENND6A, CPNE7, B3GALT4, SPOPL, ATP8B2, GRSF1, ELMO2, KCNK6, TBL1XR1, CEP55, ITGB2, ARRB1, ARMC9, METAP2, ARHGAP25, CDK20, ABCF2, SEPTIN2, TEF, ORMDL3,
TMEM210, PES1, ZNF623, SPRYD3, GTPBP2, ANKRD36, GRM6, TRPT1, RHAG, IST1, HNRNPH1, SNORA44, SEPTIN1, C2orf68, SAP25, UNC45A, NUCB1, RABEPK, BLVRB, ZBTB5, PLD4, C11orf42, NT5C, NCLN, LMNA,
EIF4EBP1, BLM, OAF, ALDH18A1, FBXW11, CD226, PLEKHO2, GID8, GMDS, NATD1, GYPC, ZNF821, CLN3, MICOS10, PARVB, PLAA, SCAMP4, PIGL, C16orf54, KDM6B, SNHG12, SELENOI, MIR146B, ELP2, MRPL20,
KCTD7, KCNAB3, MSH6, UGT1A6, MYL12A, ELAVL1, NRAP, DYNC2I2, FECH, LBR, NXPE2, HMBS, PLGRKT, MGAT4B, TMEM278, NPRL3, SNX22, DMKN, SLC35E2A, CCDC117, RBKS, RSAD1, PRDX1, JOSD1, GOLT1B,
TBC1D22B, GTF2E2, KCNN4, RASL11B, LTC4S, NHLRC4, OR4E2, SLC37A3, CIT, ARK2N, FAM53A, BBS12, MRPL1, CNR2, VSIR, SUGCT, EPN1, SLC37A1, GPX1, ZNF790, PAIP2, PPM1G, TM2D2, DEF6, THAP4,
LONRF1, RABGAP1L, ZNHIT6, DNM2, RALBP1, ZNF48, SPN, KAT2A, PIK3R6, ASB6, RFC2, RAD51D, POLR3H, ZCCHC12, DROSHA, ZNF593, DCAF7, PLN, KCTD14, NXF1, TMUB1, BAK1, NR2F1, ISY1, C6orf141,
OCIAD1, TRIM56, MYH10, SMAP2, MKLN1, ACHE, SLFN14, HSCB, ZC3H3, SP2, CUL4B, ICAM2, ARID5A, AVEN, HAUS1, VARS1, TMEM95, HNRNPH3, IL9R, STXBP3, CPSF7, AP1G2, HERC1, MON1B, MOB2,
CIMAP1B, KDM6A, CTSE, CTRL, ARAP3, PTDSS2, CABIN1, LAPTM5, HECTD1, DAZAP1, ZFAND4, DLG4, PTPRVP, TRPM2, BRAF, SFXN3, UBA52, CAT, SFXN5, VAMP8, SDC1, USP7, PTPA, DOK3, PDE4DIP,
OTUD5, MOV10, MST1R, RAD23B, ILRUN, TAP1, NINJ1, SLFN5, NOP53, TRIM16, ACYP1, NMRAL1, SPIRE2, LUZP1, DTD2, MOB3A, MIER3, SNCA, NOC3L, BTNL10P, LRRC75A, GAS2L1, DONSON, POP1, SOWAHA,
SHANK3, PRPF18, PSME3, RNGTT, PI16, CYB5R3, WDR83, NCKIPSD, ZNF385A, PTGER4, RNF139, KNL1, CLYBL, NDST2, SLC44A1, UBN2, LRRC39, H4C1, ANKRD26, KDM2B, EIF3I, ABCG4, LGALS7, PPP2R1B, RASSF3,
WDR13, TSPAN8, AK8, FEZ2, PRELID2, B3GNT3, TRIM5, SLX4, PPCDC, PNPO, SEH1L, BRD7, GPD1, TINAGL1, PPA1, C8G, SDHAF2, SEC11C, GADD45A, NDEL1, DGCR2, AP2A1, MDC1, EVI5, CHD1,
ABCB10, TPRKB, DDOST, H3C6, POPDC2, MYNN, MYO9B, CLEC12A, EBNA1BP2, FES, ZFYVE26, TRIP13, NFYA, UBE2O, RCN1, SIN3A, GNA11, ZFYVE27, GYPA, NSMAF, UNC13D, NANOS2, RECQL, ZNF106, YLPM1,
GGCT, GTF2IRD2, CWC27, SLC16A13, DNAJC10, FLI1, ARF5, WDR93, GABARAPL1, AREL1, PKN2, DR1, OR2H2, CLCA1, UBASH3A, TLCD5, LGR5, SPTY2D1, ITM2A, SIK3, CITED4, EPB41, DNAJB2, BABAM2, NDUFS5,
TMOD1, SLC25A11, PAK6, ADAM9, TIAM1, GP5, SCARNA13, BACH1, VRK2, TSPAN32, BCLAF1, WWP2, CSF2RBP1, B2M, SEC14L1, ADPRH, PLET1, SELENOM, RABGEF1, NIPBL, SLC6A3, SLC30A10, TRA2B, ISG20, UBL3,
B4GALT1, PPY, PRKAG1, PHF21B, UFSP2, MAP3K14, USP9X, NXPE4, AP1M2, AQP8, BCL2L13, HMGB2, ZNF398, CCDC97, ZBTB17, IL6, AKAP7, ARL6IP1, MST1, RBMS2, CDKN2AIP, FYB1, PLIN3, MTFR1L, VCPIP1,
COX6C, GOLGA7B, SNRPD3, USP39, SLC25A25, N4BP2L2, SUSD6, IBTK, AP2A2, CAMSAP2, TUT4, C1orf52, UBE2Q1, CREG1, AP5S1, HAVCR2, KEL, NDUFA3, GLO1, CDA, ZFP1, PGLS, OCEL1, TNFRSF14, IRAK2,
ERO1A, SLC6A9, CCL25, FKBP1A, MED17, ATP6V1E1, SH3YL1, SLC16A10, B4GALNT1, SLC25A51, SHMT2, SAPCD1, TOP3B, UBE2L6, IL1B, DCAF8, BTC, IL1R2, HNRNPF, MPPE1, ANKFY1, CA1, ARTN, RESF1, RHOQ,
SNX14, CD151, NT5DC3, APH1A, RAB11A, RPAIN, PSMD4, DSTN, SLC22A23, SASS6, RHD, CD46, TLK1, MACIR, R3HDM1, CDAN1, SRD5A3, TP53I13, RMC1, CEP97, C1orf54, CMAS, MARS1, PILRB, TESMIN,
PPP2R5B, ESYT1, XRN2, ST3GAL2, APEH, SLC25A21, THY1, CERS2, CIRSR, ZBTB39, MYO1A, ZNF839, LST1, R3HDM4, NEDD4, FAM234B, CKAP2L, THEM6, COMMD7, MCPH1, YPEL3, SPTB, RGS1, PACS2, LIPA,
DNAJC13, BCAT2, RAD23A, IL5RA, C12orf57, KLHL24, NAB1, DUSP28, PGM2L1, ABLIM3, SRR, ITGA2B, POFUT1, CEP57, CIC, CMTM6, MATN1, SRRM1, GFPT2, ZNF319, RBP2, TSPAN5, PLXNB3, DUS2, FAM110C,
CDCP2, HOOK2, PF4, SIMC1, ANKRD55, RBM39, ATP5MC1, SOAT2, GTF3C1, CLRN3, MED14, MOB4, TFR2, RBM38, AFF3, PLEKHA4, DHDH, OPTC, SLC40A1, MINK1, NUDT22, TAF1C, CACUL1, DNAJA4, CPA3,
YTHDF2, TMX1, AHCTF1, CRACR2A, ARHGDIB, AACS, PRIMPOL, TMEM258, NANP, UBE2F, DNAJB6, ART4, BTN1A1, NTN3, HINT3, ACOD1, FRRS1, AQP1, SCARB2, MED6, CENPH, TSSK6, SLC22A4, INTS15, TRIM8,
CSK, LRRC25, SLC39A2, RAB14, HACE1, NCOA4, CD53, WNK4, AKNA, STAT5B, CPT1A, SENP1, KBTBD3, OSTM1, INO80C, DENND1A, KGD4, VAMP2, EHBP1L1, IER3, TSPYL3, IKBKG, LARP1, TPCN1, FLT3LG,
TNKS, SPI1, AGAP3, TCP11L2, STAB2, DTYMK, PLA2G4A, METTL3
